Postoperative Complications
Homo sapiens, Harmonizome dataset CTD Gene-Disease Associations

Link: http://ctdbase.org/detail.go?type=disease&acc=MESH:D011183
Set type: disease
Association: gene-disease associations by manual literature curation
Measurement: association by literature curation

Genes (651):
POMC, NPPB, BCHE, F7, TNF, CASP3, IL6, CYP3A4, REN, SLC22A2, IL1B, CXCL8, FOS, BCL2, BAX, ABCB1, NOS2, MAPK3, MAPK1, CCL2, AGT, CASP9, RELA, EDN1, JUN,
CAT, AKT1, NPPA, TGFB1, EGFR, IL10, VEGFA, SOD2, TP53, HMOX1, IL4, EGR1, IFNG, NFKB1, FAS, NFKBIA, MPO, IGF1, CHRNA4, ADRB1, PRL, NOS3, SLC22A1, ICAM1, ADRB2,
DDIT3, CASP7, CLU, CRH, KCNH2, HTR3A, HSPA5, COL1A1, MMP9, SLC22A3, CRP, BCL2L1, CXCL1, CASP8, MMP2, CXCL2, CD44, STAT3, IL1A, FGF2, KLF4, CDKN1B, PRKCD, PTGS2, BDNF,
CYP3A5, INS, VCAM1, OPRM1, TAGLN, MYC, CHRNB2, ACTA2, XBP1, LOX, NGF, SPP1, CES2, SLC22A4, MAPK8, IL2, ABCC3, BNIP3, FASLG, ALDH1A1, RB1, CDKN1A, TH, CYCS, COL3A1,
CALCA, S100A10, TIMP1, BIRC5, AVP, JUNB, CYP2D6, ATF4, ID2, G6PD, IL12B, ABCB11, FN1, FKBP1B, VIM, CYP1A2, PLA2G4A, UGT1A1, ALB, MCL1, CEBPB, ABCC2, CYP2C9, PTK2, SLC22A5,
SOD1, CCNG2, PARP1, SCD, S100A4, CYP1A1, MAP2K2, NR1I2, CDH1, FOXO1, GSK3B, HSPD1, RBL2, CYP2E1, EDNRB, TGFB2, EGF, MBP, MAP2K1, NUPR1, FKBP5, F3, CCN2, E2F1, IL12A,
NR3C1, LCN2, IGFBP1, IL5, ATF3, TAT, KLF6, PRNP, PPARA, C3, PPARG, GUCY1B1, ATP2A2, ABCC1, XIAP, LTF, PPARGC1A, ODC1, CP, TEX261, GEM, HSD11B2, APAF1, GAMT, GFAP,
APP, F2, ABCC4, KNG1, FASN, HIF1A, RFC3, TAC1, TSPO, OPRK1, CSE1L, S100A11, ECHS1, IRS1, CREM, GSN, BID, G0S2, TNFRSF1A, VCAN, CLIC1, CCNA2, NOX4, IL1RN, VCL,
CCND1, MSMO1, POU5F1, AKAP12, EIF4EBP1, MAOA, EIF2AK3, PER1, MMP1, CSF2, ERMP1, PLAT, H2AX, COL4A2, KCNJ2, CASP12, PROC, CTSL, CTSB, TLR4, NIBAN1, LAMB1, ACTB, XDH, EGR2,
TFRC, S100A9, SPARC, GABRA2, KLF5, DDIT4, EDNRA, CAPN2, ADRB3, CCL5, ATF6, H4C8, CALD1, GPNMB, CDC25A, HAVCR1, STAR, TNFRSF10B, PDGFB, SERPINE1, NR1D1, FGF1, ACKR3, ADCK2, CASP6,
S100A8, STMN1, TIMP3, TNFRSF11B, ITGB1, TNFSF10, CDKN2C, WIPI1, RHOA, TYMS, DPP4, NOS1, JAG2, KRT18, MCAM, NR4A1, RAC1, ADAM19, STBD1, DUSP6, IGFBP3, MGLL, ABCA1, SLC8A1, ATP1A1,
CCL3, GADD45A, CCN1, ANGPTL4, MYOF, IGFBP2, PRKCA, S100A6, HMGB2, DRD2, EPHX1, SLC12A3, AADAT, INSIG1, BRCA1, CDC6, CD151, KCND2, TOPBP1, MYEF2, CHRNA3, GSTP1, LSS, PKP2, GABRG2,
LMNA, SGK1, CRYAB, SMIM14, WTAP, TRIB2, GDF15, CYC1, DPYSL3, BAD, CCND2, OPRD1, EIF4B, INHBA, ZWINT, CCS, SLC2A3, MMP14, FOLR1, CREB1, CASP4, BTG2, GNAS, PRC1, TYMP,
NAP1L5, MANBA, CDK1, CPT1A, GATA4, CFD, PCNA, E2F3, CLDN7, SREBF1, CD74, PMAIP1, FDFT1, SELENOS, SQLE, SOX4, UCP2, MYL9, GAST, CDA, SLC5A3, OTC, KIFAP3, PDIA4, RELB,
FBXO32, DES, DUSP1, MDM2, ACTN1, SERINC3, DDB2, SMAD7, ASS1, AIFM1, LEP, ARC, PLCB1, BNIP3L, HERPUD1, GRB14, RPS27L, SRGN, TRIM2, DCAF8, AKR1C1, LGALS3, STC2, CEBPD, TUBA1A,
CASP1, AKT2, MME, MT1X, ADRA2B, CALR, ACIN1, TGFBR2, GJB2, ADRA2A, SLC22A7, TMPO, CHRM4, PLCG1, PXN, POR, HSPA2, DUSP5, TNFAIP3, PLG, LHB, EPOR, PDLIM7, PHYH, PRKCE,
TGFBI, PPP1R1B, BHMT, PKM, PRKCB, TPD52L1, ACOX2, CYP2S1, EPO, ABCB5, PRMT2, SEPTIN4, FMO2, THBS1, FGFR3, PTGS1, SLC30A1, CYBA, APEX1, PPL, ANKRD1, S100B, MCM4, CAMK2A, VDAC1,
CYBB, TGFA, PDYN, CX3CL1, PDCD4, CD59, TCF19, TRAF2, LGALS3BP, ADK, ZNF415, TGM2, CNN2, TMTC2, THNSL2, ATP1B1, BIRC2, BCL2L11, IRAK1, DEPP1, GABBR1, ACO2, BUB1B, NINJ1, CFLAR,
MFN2, RRM2, MT1E, ACTG2, CALB1, CDK2, CCNB1, SERPINB2, TXNIP, CCND3, PLK1, CCNB2, ANXA1, GRB7, KIF3A, SMOX, DIABLO, ENC1, PPP1R15A, GRK2, HSPA8, C1QA, CHEK2, ACHE, HDAC1,
IL3, SYT1, GAD1, CHRNB4, KRT17, IL2RA, NFE2L2, APOA1, TJP3, TRIM63, PPP1R2, LIMCH1, TFPI, S1PR1, HBP1, AHNAK, GLB1L, CNR1, APOE, MGP, THY1, NR5A2, GABRB3, MAPK10, AK4,
MYBL2, STEAP1, MMP13, RPL6, RBL1, ATP7A, BCAT1, SLC10A1, NRP1, FGA, MCM6, ST3GAL6, MAST4, ARHGAP19, KLHL24, SPTAN1, MCM10, TRIB3, AURKA, HRAS, HGF, COCH, GCKR, SCN1B, PFN1,
MGMT, REL, ECI1, FHL2, ITGB4, CDKN1C, SIRT4, ATG4B, SYT13, GPR39, OLR1, LAMC2, B4GALT1, TPMT, ETS2, ITGAV, GPT, F2R, PRLR, CAV1, SLC16A1, TF, CTNNB1, OAF, KCNA5,
P4HA2, SPTLC2, SLC22A8, PGD, HELLS, SDC1, CLTRN, MICAL1, IGF1R, L1CAM, CD40LG, TIMP2, KCNJ11, DTYMK, BSCL2, PPP3CA, RRAS, RND3, NES, NQO1, BMP4, ALAD, MMP3, ABCG2, NREP,
CYP2C8, FOXO3, NFKBIZ, CTSD, AKR1C3, LMO7, GLS2, CDH17, ARRB1, RPS6KB1, MANF, CRELD2, UGP2, KCNK1, CDK4, PIR, KPNA2, KIF23, DIP2C, LPL, COL1A2, BMP7, MMUT, BBOX1, IGFBP5,
ALDH2, RBBP8, SNAPC1, CREBBP, HNRNPA1, HSDL2, IKBIP, SYBU, TCAP, IGSF8, CXCL10, NEDD9, HMMR, CHAC1, RPS6, CCR5, MAPK13, CA12, EIF2A, BIN1, SFXN1, HBEGF, MTURN, CCNE1, ANXA4,
SLC60A2, MEP1B, ITGA3, DDIT4L, HSPB6, FANCI, ABHD4, PFKFB3, NME1, MAPK9, ARG1, PCK2, SLC15A1, FADS1, CRIP2, DBF4, PCSK6, GABRA1, RGS2, ARHGAP45, MT1A, TRIM38, KLHL5, BDKRB2, FYN,
NTF3
